Therapeutic Target Database, clinical trial target

Drugs by highest clinical status
Phase 3: Odanacatib (inhibitor)
Phase 1: VEL-0230 (inhibitor); SAR-114137 (inhibitor)
Patented: PMID27998201-Compound-8 (inhibitor); PMID27998201-Compound-10 (inhibitor); PMID27998201-Compound-15 (inhibitor); Oxotetrahydro-2-H-furo[3.2-b]pyrrol-4(5-H)-yl derivative 1 (inhibitor); PMID27998201-Compound-9 (inhibitor); PMID25399719-Compound-17 (inhibitor); PMID27998201-Compound-5 (inhibitor); PMID27998201-Compound-12 (inhibitor)
Discontinued in Phase 2: ONO-5334 (inhibitor); Balicatib (inhibitor); Relacatib (inhibitor)
Discontinued in Phase 1: MIV-701 (inhibitor)
Preclinical: GW-2592X (inhibitor); L-006235-1 (inhibitor)
Investigative: Pyrrolidine-1-carbonitrile (inhibitor); (S)-tert-butyl 4-methyl-1-oxopentan-2-ylcarbamate (inhibitor); Tert-Butyl(1s)-1-Cyclohexyl-2-Oxoethylcarbamate (inhibitor); 3-Amino-5-Phenylpentane (inhibitor); N-(1-((cyanomethyl)carbamoyl)cyclohexyl)benzamide (inhibitor); AM-3701 (inhibitor); 2-cyclohexylamino-pyrimidine-4-carbonitrile (inhibitor); 4-cyclohexylamino-pyrimidine-2-carbonitrile (inhibitor); Boc-Agly-Val-Agly-OEt (inhibitor); 4-phenyl-6-propylpyrimidine-2-carbonitrile (inhibitor); 2-cyclohexylamino-pyridine-2-carbonitrile (inhibitor); Tert-butyl (2S)-1-cyanopyrrolidine-2-carboxylate (inhibitor); MIV-710 (modulator); N-(cyanomethyl)cyclohex-1-ene-1-carboxamide (inhibitor); BF/PC-21 (inhibitor); TERT-BUTYL 2-CYANO-2-METHYLHYDRAZINECARBOXYLATE (inhibitor); 4-cyclohexyl-6-propylpyrimidine-2-carbonitrile (inhibitor); Z-Ala-Leu-Nal-Agly-Ile-Val-OMe (inhibitor); Z-Arg-Leu-Val-Agly-Trp-Val-Ala-NH2 (inhibitor); 4-cyclooctyl-6-propylpyrimidine-2-carbonitrile (inhibitor); Z-Ala-Leu-lle-Agly-Ile-Val-OMe (inhibitor); Z-Ala-Leu-His-Agly-Ile-Val-OMe (inhibitor); Z-Arg-Leu-Val-Agly-Ile-Val-Trp-NH2 (inhibitor); Z-Ala-Leu-Tyr(Me)-Agly-Ile-Val-OMe (inhibitor); 4-propyl-6-m-tolylpyrimidine-2-carbonitrile (inhibitor); P2,P3 Ketoamide derivative (inhibitor); Z-leu-Val-Agly-Val-OBzl (inhibitor); Z-Ala-Leu-lle-Agly-Ile-Val-NHBzl (inhibitor); Z-Ala-Leu-Phe-Agly-Ile-Val-OMe (inhibitor); N-(tert-butoxycarbonyl)-norvalyl-glycine-nitrile (inhibitor); PMID16290936C1b (inhibitor); Z-Arg-Leu-Val-Agly-Ala-Gly-NH2 (inhibitor); Z-Arg-Leu-Val-Agly-Val-Ala-NH2 (inhibitor); Z-Arg-Leu-Val-Agly-Ileu-Val-OMe (inhibitor); (S)-tert-butyl 1-oxohexan-2-ylcarbamate (inhibitor); 4-cycloheptyl-6-propylpyrimidine-2-carbonitrile (inhibitor); N-(tert-butoxycarbonyl)-isoleucyl-glycine-nitrile (inhibitor); N-(tert-butoxycarbonyl)-valyl-glycine-nitrile (inhibitor); N-(tert-butoxycarbonyl)-norleucyl-glycine-nitrile (inhibitor); N-(4-phenylbenzoyl)-phenylalanyl-glycine-nitrile (inhibitor); N-(tert-butoxycarbonyl)-leucyl-glycine-nitrile (inhibitor); N-acetyl-phenylalanyl-glycine-nitrile (inhibitor); N-(benzyloxycarbonyl)-leucyl-glycine-nitrile (inhibitor); N-benzoyl-phenylalanyl-glycine-nitrile (inhibitor); N-(tert-butoxycarbonyl)-methionyl-glycine-nitrile (inhibitor); (S)-1-benzylcyclopentyl 1-oxohexan-2-ylcarbamate (inhibitor); L-873724 (inhibitor); GNF-PF-5434 (inhibitor)

Function: Displays potent endoprotease activity against fibrinogen at acid pH. May play an important role in extracellular matrix degradation. Closely involved in osteoclastic bone resorption and may participate partially in the disorder of bone remodeling.
EC number: EC 3.4.22.38
Class: Peptidase
Synonyms: Cathepsin X; Cathepsin O2; Cathepsin O; CTSO2; CTSO
Gene: CTSK
Target: Cathepsin K (CTSK)
